# E2F5 (E2F transcription factor 5)

Organism: Homo sapiens
Source: TransmiR v3, ChIP-seq

Level 1: binding at a predicted promoter (56):
hsa-mir-10398, hsa-mir-12119, hsa-mir-12136, hsa-mir-1302-10, hsa-mir-1302-3, hsa-mir-1303, hsa-mir-144, hsa-mir-1843, hsa-mir-2467, hsa-mir-3124, hsa-mir-3143, hsa-mir-3650, hsa-mir-3679, hsa-mir-3692, hsa-mir-3978, hsa-mir-4276, hsa-mir-4440, hsa-mir-4441, hsa-mir-451a, hsa-mir-4530, hsa-mir-4659a, hsa-mir-4660, hsa-mir-4677, hsa-mir-4726, hsa-mir-4732,
hsa-mir-4734, hsa-mir-4746, hsa-mir-4747, hsa-mir-4750, hsa-mir-4773-2, hsa-mir-4784, hsa-mir-4793, hsa-mir-5089, hsa-mir-548al, hsa-mir-548o, hsa-mir-564, hsa-mir-5692c-2, hsa-mir-570, hsa-mir-5707, hsa-mir-607, hsa-mir-6073, hsa-mir-6132, hsa-mir-6504, hsa-mir-6515, hsa-mir-652, hsa-mir-6717, hsa-mir-6741, hsa-mir-6796, hsa-mir-6810, hsa-mir-6825,
hsa-mir-6835, hsa-mir-6859-2, hsa-mir-7-3, hsa-mir-7161, hsa-mir-7854, hsa-mir-7976

Level 2: binding at a promoter supported by high-throughput data (93):
- hsa-mir-93
- hsa-mir-30d
- hsa-mir-130b
- hsa-mir-6831
- hsa-mir-103a-1
- hsa-mir-4467
- hsa-mir-6873
- hsa-mir-1178
- hsa-mir-4707
- hsa-mir-8055
- hsa-mir-4651
- hsa-mir-6816
- hsa-mir-597
- hsa-mir-1236
- hsa-mir-580
- hsa-mir-3618
- hsa-mir-7108
- hsa-mir-4485
- hsa-mir-6802
- hsa-mir-6877
- hsa-mir-6848
- hsa-mir-1914
- hsa-mir-548u
- hsa-mir-3165
- hsa-mir-4727
- hsa-mir-4669
- hsa-mir-5000
- hsa-mir-1306
- hsa-mir-619
- hsa-mir-3163
- hsa-mir-25
- hsa-mir-3939
- hsa-mir-7150
- hsa-mir-3176
- hsa-mir-4469
- hsa-mir-340
- hsa-mir-6846
- hsa-mir-5582
- hsa-mir-937
- hsa-mir-32
- hsa-mir-3654
- hsa-mir-548d-1
- hsa-mir-2909
- hsa-mir-30b
- hsa-mir-590
- hsa-mir-3122
- hsa-mir-3677
- hsa-mir-6791
- hsa-mir-6779
- hsa-mir-595
- hsa-mir-5094
- hsa-mir-5009
- hsa-mir-588
- hsa-mir-6133
- hsa-mir-6806
- hsa-mir-301b
- hsa-mir-5587
- hsa-mir-6859-3
- hsa-mir-4738
- hsa-mir-601
- hsa-mir-6804
- hsa-mir-6834
- hsa-mir-5585
- hsa-mir-647
- hsa-mir-6758
- hsa-mir-4745
- hsa-mir-3115
- hsa-mir-943
- hsa-mir-106b
- hsa-mir-4517
- hsa-mir-634
- hsa-mir-3912
- hsa-mir-1226
- hsa-mir-6800
- hsa-mir-4781
- hsa-mir-1254-1
- hsa-mir-6769a
- hsa-mir-3607
- hsa-mir-4258
- hsa-mir-5187
- hsa-mir-942
- hsa-mir-6803
- hsa-mir-5090
- hsa-mir-6884
- hsa-mir-153-2
- hsa-mir-151a
- hsa-mir-611
- hsa-mir-6783
- hsa-mir-636
- hsa-mir-4263
- hsa-mir-940
- hsa-mir-6889
- hsa-mir-4714
